GO term: interleukin-4-mediated signaling pathway
Species: Gallus gallus
Database: Gene Ontology annotations
Description: The series of molecular signals initiated by interleukin-4 binding to its receptor on the surface of a target cell, and ending with the regulation of a downstream cellular process, e.g. transcription.
Identifier: GO:0035771
Synonyms: IL-4-mediated signaling pathway; interleukin-4-mediated signalling pathway
Parent terms: is a cytokine-mediated signaling pathway; part of cellular response to interleukin-4
Aspect: biological process
Evidence codes: IBA biological aspect of ancestor; IEA electronic annotation

Genes annotated directly (4):
- JAK3 (Janus kinase 3): involved in, IEA
- JAK1 (Janus kinase 1): involved in, IEA
- STAT6 (signal transducer and activator of transcription 6): involved in, IEA
- IL4R (interleukin 4 receptor): involved in, IBA
